ETICLOPRIDE
Homo sapiens, DGIdb

Targets (6):
- HIF1A (hypoxia inducible factor 1 subunit alpha): DTC
- DRD4 (dopamine receptor D4): inhibitor; GuideToPharmacology
- DRD3 (dopamine receptor D3): inhibitor; GuideToPharmacology
- CYP2D6 (cytochrome P450 family 2 subfamily D member 6 (gene/pseudogene)): DTC
- DRD2 (dopamine receptor D2): inhibitor; GuideToPharmacology
- CYP1A2 (cytochrome P450 family 1 subfamily A member 2): DTC
